GO term: small ribosomal subunit rRNA binding
Species: Arabidopsis thaliana
Database: Gene Ontology annotations
Description: Binding to small ribosomal subunit RNA (SSU rRNA), a constituent of the small ribosomal subunit. In S. cerevisiae, this is the 18S rRNA.
Identifier: GO:0070181
Synonyms: 18S rRNA binding; SSU rRNA binding
Parent terms: is a rRNA binding
Aspect: molecular function
Evidence codes: IBA biological aspect of ancestor

Genes annotated directly: enables, IBA (4):
- AT1G64510 (Translation elongation factor EF1B/ribosomal protein S6 family protein)
- PRPS20 (chloroplast 30S ribosomal protein S20)
- RFC3
- rps18 (ribosomal protein S18)
